# Giant platelets

Organism: Homo sapiens
Source: Human Phenotype Ontology gene annotations

Giant platelets are larger than 7 micrometers and usually 10 to 20 micrometers. The term giant platelet is used when the platelet is larger than the size of the average red cell in the field. (Description adapted from College of American Pathologists, Hematology Manual, 1998).

Genes with this phenotype in their diseases (12):
- LBR (lamin B receptor): Pelger-Huet anomaly (OMIM:169400, 1/11)
- CD36 (CD36 molecule (CD36 blood group)): platelet-type bleeding disorder 10 (OMIM:608404)
- SLC35A1 (solute carrier family 35 member A1): SLC35A1-CDG (ORPHA:238459, very frequent)
- GALE (UDP-galactose-4-epimerase): thrombocytopenia 13, syndromic (OMIM:620776, 7/7)
- GP1BB (glycoprotein Ib platelet subunit beta): Bernard-Soulier syndrome (OMIM:231200); Bernard-Soulier syndrome (ORPHA:274, very frequent)
- ITGA2B (integrin subunit alpha 2b): platelet-type bleeding disorder 16 (OMIM:187800, 5/5)
- ABCG8 (ATP binding cassette subfamily G member 8): Sitosterolemia (ORPHA:2882, frequent); sitosterolemia 1 (OMIM:210250, 1/1)
- GP9 (glycoprotein IX platelet): Bernard-Soulier syndrome (OMIM:231200); Bernard-Soulier syndrome (ORPHA:274, very frequent)
- GP1BA (glycoprotein Ib platelet subunit alpha): Bernard-Soulier syndrome (OMIM:231200); Bernard-Soulier syndrome (ORPHA:274, very frequent)
- ABCG5 (ATP binding cassette subfamily G member 5): Sitosterolemia (ORPHA:2882, frequent)
- MYH9 (myosin heavy chain 9): macrothrombocytopenia and granulocyte inclusions with or without nephritis or sensorineural hearing loss (OMIM:155100, 10/10); MYH9-related syndromic thrombocytopenia (ORPHA:182050, frequent)
- COG1 (component of oligomeric golgi complex 1): COG1-congenital disorder of glycosylation (OMIM:611209, 1/2)

Identifier: HP:0001902
Parent terms: is a Increased mean platelet volume
